cellular response to high density lipoprotein particle stimulus (GO:0071403)
Rattus norvegicus, miEAA, GO Annotations indirect mature

microRNAs (2):
- rno-miR-190a-5p
- rno-miR-27b-3p
